citrate secondary active transmembrane transporter activity
Sus scrofa, Gene Ontology annotations

Enables the transfer of citrate from one side of a membrane to the other, up its concentration gradient. The transporter binds the solute and undergoes a series of conformational changes. Transport works equally well in either direction and is driven by a chemiosmotic source of energy. Secondary active transporters include symporters and antiporters.

Identifier: GO:0071913
Synonyms: citrate carrier activity
Parent terms: is a tricarboxylate secondary active transmembrane transporter activity; is a citrate transmembrane transporter activity
Aspect: molecular function
Evidence codes: IBA biological aspect of ancestor

Genes annotated directly (1):
- SLC25A1 (solute carrier family 25 member 1): enables, IBA
